GO term: quaternary ammonium group transmembrane transporter activity
Species: Bos taurus
Database: Gene Ontology annotations
Description: Enables the transfer of quaternary ammonium groups from one side of a membrane to the other. Quaternary ammonium groups are any compound that can be regarded as derived from ammonium hydroxide or an ammonium salt by replacement of all four hydrogen atoms of the NH4+ ion by organic groups.
Identifier: GO:0015651
Synonyms: quaternary amine transmembrane transporter activity; quaternary ammonium compound transporter activity
Parent terms: is a transmembrane transporter activity
Child terms with annotated genes: amino-acid betaine transmembrane transporter activity (2); carnitine transmembrane transporter activity (4); thiamine pyrophosphate transmembrane transporter activity (2)
Aspect: molecular function
Evidence codes: IBA biological aspect of ancestor; IEA electronic annotation; ISS sequence or structural similarity

Genes annotated directly (5):
- SLC22A1 (solute carrier family 22 member 1): enables, ISS; IEA
- SLC22A2 (solute carrier family 22 member 2): enables, IEA
- SLC22A3 (solute carrier family 22 member 3): enables, IEA
- SLC22A4 (solute carrier family 22 member 4): enables, IBA; IEA
- SLC22A5 (solute carrier family 22 member 5): enables, IEA

Further genes annotated to more specific terms (5):
SLC16A9, SLC22A16, SLC22A15, SLC44A4, SLC25A19
